adaptor-proteins-signal-transducing
Homo sapiens, Harmonizome dataset Phosphosite Textmining Biological Term Annotations

Set type: biological term
Association: protein-biological term associations by occurrence of biological term in abstracts of publications describing phosphosite on protein
Measurement: association by text-mining

Genes (561):
ABI1, ABL1, ACACA, ACACB, ACP1, ADAM12, ADAM15, ADAP1, ADD1, ADRB1, AFAP1L2, AGER, AGTR1, AKAP1, AKAP13, AKAP9, AKT1, AKT1S1, AKTIP, ALK, AMBRA1, AMPH, ANP32B, AP2B1, AP2M1,
AP4E1, APBA2, APBB1, APBB2, APLP2, APP, APPL1, APTX, AQP4, ARAP3, ARFIP1, ARFIP2, ARHGAP31, ARRB1, ASAP1, ASAP3, ATF2, ATG13, ATM, ATP1A1, ATR, ATRIP, ATXN1, AURKA, AURKB,
AVEN, BACE1, BAD, BAIAP2, BCAR1, BCL10, BCL2L11, BCR, BIK, BLNK, BMF, BMPR1A, BRAF, BRCA1, BRIP1, BSN, BTK, CACNA1C, CALD1, CAMK2A, CANX, CARD11, CARD9, CASKIN1, CASP8,
CAV1, CAV2, CBL, CBLB, CCND1, CCNE1, CCR5, CD19, CD200R1, CD22, CD247, CD28, CD300LB, CD300LF, CD3E, CD79A, CD84, CDCA5, CDH2, CDH5, CDK1, CDK5, CDKN1B, CDT1, CEACAM1,
CEACAM3, CEBPB, CENPA, CEP55, CHEK1, CHEK2, CHUK, CLSPN, CORO7, CPLX1, CPLX2, CREB1, CRK, CRKL, CRYAB, CSF1R, CSF2RB, CSF3R, CSK, CTBP1, CTNNB1, CTNND1, CTTN, CUL3, CXCR4,
DAB1, DAB2, DACT1, DAPP1, DAXX, DCD, DCX, DDR1, DDR2, DEF6, DGKA, DIAPH1, DIAPH2, DLG1, DLGAP1, DLGAP5, DNM1, DNM2, DOK1, DOK2, DOK7, DVL1, DVL2, DYNC1I1, DYNLT1,
DZIP1, ECT2, EEF1A2, EEF2, EFNB2, EGFR, EIF2AK3, EIF2B5, EIF2S1, EIF4E, EIF4EBP1, EIF4G1, ELMO1, EMD, ENAH, EPHA2, EPHB1, EPHB2, EPN1, EPOR, EPS15, EPS8, ERBB2, ERBB3, ERRFI1,
ETV6, EZR, FADD, FAF1, FCGR2A, FGFR1, FGFR3, FLT1, FLT3, FLT4, FOXO1, FOXO3, FOXO4, FRS2, FYB1, FYN, FZD3, G3BP1, GAB1, GAB2, GABRB3, GABRG2, GAREM1, GCSAM, GGA1,
GGA3, GIT1, GIT2, GKAP1, GP1BA, GPSM2, GRB10, GRB14, GRB2, GRB7, GRIA1, GRIA2, GRIA3, GRID2, GRIK1, GRIN2B, GRK2, GRM5, GSK3A, GSK3B, H2AC13, H2AX, H3C1, HABP4, HORMAD1,
HORMAD2, HSF4, HSH2D, IGF1R, IKBKB, IKBKG, IL2RB, IL6ST, ILK, INPP5D, INPPL1, INSR, IRAK1, IRF3, IRF7, IRS1, IRS4, ITGA4, ITGB3, ITGB4, JAK2, JAK3, JUN, JUND, KAT5,
KATNA1, KCNA3, KCNA5, KCNJ11, KCNJ12, KCNK18, KCNQ2, KDR, KEAP1, KHDRBS1, KHDRBS3, KIDINS220, KIF17, KIRREL1, KIT, KPNA2, KRT17, L1CAM, LASP1, LAT, LAT2, LATS1, LCK, LCP2, LDLRAP1,
LEPR, LIME1, LPXN, LRP1, LRP6, LRRFIP2, LY6G6F, LY9, LYN, M6PR, MAGI1, MAP2, MAP2K1, MAP2K2, MAP2K4, MAP3K14, MAP3K2, MAP3K3, MAP3K5, MAP3K7, MAP4K1, MAP4K3, MAPK1, MAPK10, MAPK14,
MAPK3, MAPK8, MAPK8IP1, MAPK8IP3, MAPK9, MAPT, MARCKS, MARK2, MAVS, MCM2, MET, MEX3B, MKNK1, MLH1, MOB1B, MPIG6B, MPL, MPLKIP, MPZ, MSN, MTOR, MUC1, MVB12A, MVB12B, MYC,
MYL12B, MYL9, NBN, NCKIPSD, NEDD1, NEDD9, NFE2L2, NFKBIA, NOS3, NOX4, NOXA1, NPHP1, NPHS1, NR2C1, NRIP1, NTRK1, NTRK2, NTRK3, NUMB, NYAP2, OCLN, OPRM1, OPTN, OSMR, OXSR1,
PA2G4, PACS1, PACSIN1, PAG1, PAK1, PARD3, PARD6A, PCBP1, PDCD4, PDCD6IP, PDE4D, PDE6G, PDGFRA, PDGFRB, PDLIM2, PDPK1, PEA15, PEAR1, PELI1, PIK3AP1, PIK3CD, PIK3CG, PIK3R1, PIN1, PIP4K2B,
PIP5K1C, PITPNC1, PLA2G4A, PLCG1, PLCG2, PLD2, PLEKHG5, PLK2, PLSCR1, PML, PPARG, PPP1R12A, PPP2CA, PRKAA1, PRKAA2, PRKAR1A, PRKAR2A, PRKCA, PRKCB, PRKCD, PRKCE, PRKCQ, PRKCZ, PSMC5, PSTPIP1,
PTEN, PTK2, PTK2B, PTK6, PTPN11, PTPN12, PTPN3, PTPN6, PTPRA, PTPRB, PTPRE, PTPRH, PTPRO, PXN, RACK1, RAD17, RAD50, RAF1, RAPGEF1, RASSF1, RBL2, RBX1, RCAN1, RELA, REPS2,
RET, RGS18, RHOA, RICTOR, RIGI, RIMS1, RIPK1, ROCK1, RPH3A, RPS6, RPS6KA1, RPS6KA2, RPS6KB1, RPTOR, SAMSN1, SCN2A, SDCBP, SF3B1, SGK1, SGO1, SH2B1, SH2B2, SH2B3, SH2D2A, SH2D3A,
SH2D3C, SH3BP2, SH3BP4, SH3BP5, SH3GL2, SH3GLB1, SH3PXD2A, SH3PXD2B, SHC1, SHC3, SIAH1, SIPA1L1, SIT1, SKAP1, SKAP2, SLAMF1, SLC24A2, SLC9A3, SLC9A5, SMAD1, SMAD2, SMAD3, SMAD4, SMAD5, SMAD9,
SMC1A, SNCA, SNRK, SNW1, SOCS3, SORBS3, SORL1, SORT1, SOS1, SPRY2, SQSTM1, SRC, SRCIN1, ST13, STAG2, STAMBP, STAP2, STAT1, STAT3, STAT5A, STAT5B, STAT6, STING1, STK11, STK24,
STK26, STK3, STK38, STK38L, STK39, STK4, STRADA, STXBP1, SYK, SYNJ1, TAB1, TAB2, TARDBP, TBK1, TEK, TGFBR2, THEM4, THEMIS2, TIAM1, TICAM2, TIGIT, TIRAP, TLR3, TNFRSF1A, TOM1L1,
TOPBP1, TP53, TP53BP1, TPD52, TRADD, TRAF1, TRAF2, TRAF3IP2, TRIM28, TRIP10, TRIP6, TSC2, UBXN1, UBXN2B, ULK1, UPF1, USP28, VAMP4, VANGL2, VASP, VAV1, VAV3, VCP, WASF2, WDR77,
WIPF1, WNK1, WWOX, WWTR1, YAP1, YES1, YWHAZ, ZAP70, ZC3HC1, ZFP36, ZFYVE28
